# blnk

Organism: Homo sapiens
Source: Harmonizome dataset GeneRIF Biological Term Annotations
Set type: biological term
Association: gene-biological term associations from literature-supported statements describing functions of genes
Measurement: association by literature curation

B-cell linker. This gene encodes a cytoplasmic linker or adaptor protein that plays a critical role in B cell development. This protein bridges B cell receptor-associated kinase activation with downstream signaling pathways, thereby affecting various biological functions. The phosphorylation of five tyrosine residues is necessary for this protein to nucleate distinct signaling effectors following B cell receptor activation. Mutations in this gene cause hypoglobulinemia and absent B cells, a disease in which the pro- to pre-B-cell transition is developmentally blocked. Deficiency in this protein has also been shown in some cases of pre-B acute lymphoblastic leukemia. Alternatively spliced transcript variants have been found for this gene. [provided by RefSeq, May 2012] (NCBI Entrez Gene Database, 29760)

Genes (9):
SYK CD58 BLNK HRAS PTPRO BTK CMTM7 PLCG2 BTLA
